Organism: Homo sapiens
Source: Harmonizome dataset Roadmap Epigenomics Histone Modification Site Profiles
Set type: histone modification site profile
Association: gene-histone modification site profile associations by modification of histone near gene in cell or tissue
Measurement: histone DNA-binding by ChIP-seq

Genes (146):
ABCC9, ACD, ALG2, ALKBH4, ANKMY1, ANKRD13D, ANKZF1, APRG1, ARPC1B, ATG16L2, ATG9A, ATP5F1E, BTF3L4, C1RL, CAPN10, CCDC85B, CDCA3, CDCA5, CDK5RAP1, CEP44, COQ4, DDX21, DNAI4, DNAJB9, DNAJC17,
DNASE1L2, DPH7, DYNLT4, ECM1, EIF2B1, FAM120A, FAM174C, FBXL6, FBXO8, GALNT4, GANC, GCC1, GORASP1, GRPEL2, GTF2H3, H2AX, HNRNPA2B1, HOXB5, IFT172, JUN, KCNJ14, LCOR, LOC100506469, LRWD1, MAPKAPK5,
MIER1, MIR101-2, MIR128-1, MIR186, MIR214, MIR302D, MIR30E, MIR3120, MIR3130-1, MIR3130-2, MIR328, MIR367, MIR4292, MIR4453HG, MIR4458, MIR4492, MIR4667, MIR4680, MIR4709, MIR491, MIR503, MIRLET7A2, MPDU1, MRI1, MRPL46,
MRPS11, MSANTD3-TMEFF1, MTA2, NECAB3, NRF1, PARD6A, PCCA, PCED1A, PMS2CL, PRKD3, PRR34, PSPC1, PTMA, RAB33B, RACK1, RALY, REXO1, ROCK1P1, RUNX1-IT1, RUSC1, SCARNA5, SEC61B, SELENOH, SF3B4, SFXN5,
SLC13A4, SLC52A2, SNAI2, SNORA14A, SNORA33, SNORA36C, SNORA55, SNORA5C, SNORA60, SNORA64, SNORA68, SNORA70D, SNORA80B, SNORD15B, SNORD32A, SNORD42B, SNORD56, SNORD57, SNORD58C, SNORD7, SNORD87, SNORD88A, SNORD97, STPG4, TAS2R4,
THAP5, TMEM147, TRIM65, TRUB2, UBL4A, UBL5, USP21, VAMP5, VPS13B, VPS16, WDR3, WDR83OS, WTAP, ZBED11, ZBTB20-AS1, ZFPL1, ZFYVE19, ZNF35, ZNF570, ZNF682, ZNRD2

Gene set: H3K36me3_Muscle Satellite Cultured Cells
